Organism: Caenorhabditis elegans
Source: Alliance of Genome Resources disease annotations
Evidence codes: IEA electronic annotation

Associated genes (1):
- arr-1 (Beta-arrestin arr-1): implicated via orthology, IEA based on SAG (Hsa)

Further genes annotated to more specific terms (26):
cal-5, egl-19, gcy-1, gcy-14, gcy-2, gcy-20, gcy-22, gcy-27, gcy-3, gon-2, gpa-16, gpa-4, gpb-1, gpr-158, grk-1, gtl-1, gtl-2, mgl-3, ncx-4, ncx-5, ocr-1, ocr-2, ocr-4, odr-1, osm-9,
sro-1

Disease: hereditary night blindness
Identifier: DOID:8498
Synonyms: congenital night blindness; Oguchi's disease; Oguchi disease; Stationary night blindness, Oguchi type
Parent terms: is a night blindness; is a Hereditary Eye Diseases
Child terms with annotated genes: congenital stationary night blindness (27)
